Organism: Homo sapiens
Source: Human Protein Atlas

Genes (126):
- CCL17 (C-C motif chemokine ligand 17)
- TRBV6-1 (T cell receptor beta variable 6-1)
- SMARCD1 (SWI/SNF related BAF chromatin remodeling complex subunit D1)
- TRBV7-6 (T cell receptor beta variable 7-6)
- TRDJ3 (T cell receptor delta joining 3)
- CD1B (CD1b molecule)
- ZBTB2 (zinc finger and BTB domain containing 2)
- TRAV40 (T cell receptor alpha variable 40)
- FAM163A (family with sequence similarity 163 member A)
- TRBV27 (T cell receptor beta variable 27)
- CTCF (CCCTC-binding factor)
- MCM3 (minichromosome maintenance complex component 3)
- TBATA (thymus, brain and testes associated)
- POLA1 (DNA polymerase alpha 1, catalytic subunit)
- SH3TC1 (SH3 domain and tetratricopeptide repeats 1)
- TRBV7-4 (T cell receptor beta variable 7-4)
- SMARCC1 (SWI/SNF related BAF chromatin remodeling complex subunit C1)
- RAG1 (recombination activating 1)
- CD1E (CD1e molecule)
- TRBV7-3 (T cell receptor beta variable 7-3)
- RGS10 (regulator of G protein signaling 10)
- RNASEH2B (ribonuclease H2 subunit B)
- CD8B (CD8 subunit beta)
- TRAV24 (T cell receptor alpha variable 24)
- CD3G (CD3 gamma subunit of T-cell receptor complex)
- RAG2 (recombination activating 2)
- CEP128 (centrosomal protein 128)
- TRBV19 (T cell receptor beta variable 19)
- MTRFR (mitochondrial translation release factor in rescue)
- SLAMF1 (signaling lymphocytic activation molecule family member 1)
- TRBV11-3 (T cell receptor beta variable 11-3)
- ARL5C (ARF like GTPase 5C)
- LAT (linker for activation of T cells)
- TRAV36DV7 (T cell receptor alpha variable 36/delta variable 7)
- TRBV10-1 (T cell receptor beta variable 10-1)
- LY75 (lymphocyte antigen 75)
- LEF1 (lymphoid enhancer binding factor 1)
- RHBDD1 (rhomboid domain containing 1)
- TRBV12-5 (T cell receptor beta variable 12-5)
- NFATC3 (nuclear factor of activated T cells 3)
- SH2D1A (SH2 domain containing 1A)
- TRBV15 (T cell receptor beta variable 15)
- TRBV12-4 (T cell receptor beta variable 12-4)
- TRAV41 (T cell receptor alpha variable 41)
- SLC7A3 (solute carrier family 7 member 3)
- TRBV5-6 (T cell receptor beta variable 5-6)
- THEMIS (thymocyte selection associated)
- IKZF2 (IKAROS family zinc finger 2)
- SSBP2 (single stranded DNA binding protein 2)
- CCR9 (C-C motif chemokine receptor 9)
- TRAV12-3 (T cell receptor alpha variable 12-3)
- CYP2U1 (cytochrome P450 family 2 subfamily U member 1)
- TRAV26-2 (T cell receptor alpha variable 26-2)
- CCR8 (C-C motif chemokine receptor 8)
- TRBV3-1 (T cell receptor beta variable 3-1)
- TRBV25-1 (T cell receptor beta variable 25-1)
- TRAV22 (T cell receptor alpha variable 22)
- TRBV28 (T cell receptor beta variable 28)
- TRBV9 (T cell receptor beta variable 9)
- TRAV2 (T cell receptor alpha variable 2)
- TRBV29-1 (T cell receptor beta variable 29-1)
- IGHV8-51-1 (immunoglobulin heavy variable IGHV8-51-1 (non-functional))
- PSMB11 (proteasome subunit beta 11)
- TRAV39 (T cell receptor alpha variable 39)
- KRT9 (keratin 9)
- TRAV18 (T cell receptor alpha variable 18)
- TRBV11-1 (T cell receptor beta variable 11-1)
- TTC24 (tetratricopeptide repeat domain 24)
- TRBV20-1 (T cell receptor beta variable 20-1)
- TMIGD2 (transmembrane and immunoglobulin domain containing 2)
- TRBC1 (T cell receptor beta constant 1)
- TRBV4-1 (T cell receptor beta variable 4-1)
- GRAP2 (GRB2 related adaptor protein 2)
- ZBED2 (zinc finger BED-type containing 2)
- PTCRA (pre T cell antigen receptor alpha)
- CDK6 (cyclin dependent kinase 6)
- TRBV12-3 (T cell receptor beta variable 12-3)
- LMNB1 (lamin B1)
- CCL25 (C-C motif chemokine ligand 25)
- TCF7 (transcription factor 7)
- CGGBP1 (CGG triplet repeat binding protein 1)
- PRSS16 (serine protease 16)
- TRAV27 (T cell receptor alpha variable 27)
- BMF (Bcl2 modifying factor)
- TCF12 (transcription factor 12)
- TRAT1 (T cell receptor associated transmembrane adaptor 1)
- TRAV1-1 (T cell receptor alpha variable 1-1)
- NPFFR2 (neuropeptide FF receptor 2)
- CD1C (CD1c molecule)
- TRDC (T cell receptor delta constant)
- OR10AC1 (olfactory receptor family 10 subfamily AC member 1 (gene/pseudogene))
- CHD4 (chromodomain helicase DNA binding protein 4)
- STAG2 (STAG2 cohesin complex component)
- TRBV24-1 (T cell receptor beta variable 24-1)
- TRAV34 (T cell receptor alpha variable 34)
- ITM2A (integral membrane protein 2A)
- TRAJ61 (T cell receptor alpha joining 61 (non-functional))
- TRBV5-1 (T cell receptor beta variable 5-1)
- NEIL3 (nei like DNA glycosylase 3)
- TRDV1 (T cell receptor delta variable 1)
- PITPNM2 (phosphatidylinositol transfer protein membrane associated 2)
- TRAV21 (T cell receptor alpha variable 21)
- TRAV13-2 (T cell receptor alpha variable 13-2)
- TRBV7-7 (T cell receptor beta variable 7-7)
- CD3E (CD3 epsilon subunit of T-cell receptor complex)
- ARID1A (AT-rich interaction domain 1A)
- TRBV13 (T cell receptor beta variable 13)
- RAB42 (RAB42, member RAS oncogene family)
- TRBV18 (T cell receptor beta variable 18)
- N4BP2 (NEDD4 binding protein 2)
- CD1A (CD1a molecule)
- DNTT (DNA nucleotidylexotransferase)
- LCK (LCK proto-oncogene, Src family tyrosine kinase)
- TRBV14 (T cell receptor beta variable 14)
- MTA3 (metastasis associated 1 family member 3)
- TRBV5-5 (T cell receptor beta variable 5-5)
- CTSV (cathepsin V)
- TRBV4-2 (T cell receptor beta variable 4-2)
- TRBV2 (T cell receptor beta variable 2)
- TRBV10-3 (T cell receptor beta variable 10-3)
- CD3D (CD3 delta subunit of T-cell receptor complex)
- SMC1A (structural maintenance of chromosomes 1A)
- TRAV38-2DV8 (T cell receptor alpha variable 38-2/delta variable 8)
- SATB1 (SATB homeobox 1)
- TFDP2 (transcription factor Dp-2)
- TRBV6-5 (T cell receptor beta variable 6-5)

Gene class: Tissue expression cluster 80: Thymus - Adaptive immune response
